Organism: Homo sapiens
Source: ChEA3 tissue library, brain
Content: genes co-expressed with the factor in samples of this tissue

Co-expressed genes (300):
TECRL, PDE6A, KIR3DX1, PTBP2, CSNK1A1, ZNF286A, ADH4, TPH2, SLC30A2, ANKLE1, RP11-307A17.2, RDH16, ACSM2A, RBBP4, NIBAN3, CFAP69, TAS2R4, DELEC1, AP002962.1, HTN1, MCTP2, TNFRSF9, RP11-153M7.3, PARP15, LINC02898,
GADL1, ARHGAP15, ALPK1, IKZF3, ZC3H11D, LDHAL6CP, HTRA4, RP11-286N22.8, DUOX2, EIF4E, CTD-2554C21.2, GALR1, SLFN12L, AKR1B15, RP11-749H20.3, RP1-76C18.1, ANKRD10, RAD52, KIAA0825, KCNE4, TIGD1, TMEM33, SLC22A25, HSD17B2, TOGARAM2,
OCLN, MCOLN3, TMEM236, TCAF2, SPATA6L, CTCFL, CYSLTR1, NXNL2, RP11-568K15.1, F2RL3, GCSAML, SLC5A1, DPYSL2, POTEC, RP11-455G16.1, EPPIN, IQCF3, SRSF6, CRACR2A, WTAP, C1orf56, SAR1A, AL023806.1, USHBP1, CCDC169,
RP11-386I23.1, CCL28, PKD1L2, RP11-484L7.2, HELB, HCAR1, C4BPB, PRRG4, REXO1L1P, CCN5, PATE4, CASP14, ERVMER34-1, LCLAT1, FCRL5, EYS, TEX35, FER1L5, IYD, PRDM7, PRELID3B, ZNF716, TCF23, DYNAP, CA5B,
CHP2, SHISAL2A, TRA2A, THUMPD1, ACSM2B, ASB3, UGT1A1, NCMAP, MAPK1IP1L, AC008072.1, AL365202.1, GLIPR1L2, MYLK3, STRN3, CREB5, IL12RB1, RP5-1000K24.2, SIGLEC10, TMEM182, UGT2A1, AMD1P4, PTEN, MMS22L, PPP1CB, TRAPPC3L,
GGT6, KLRD1, CTC-281F24.3, OLA1P3, LYL1, TMEM154, FYB2, WNK3, CNOT9, TOR1AIP2, MYCBPAP, SERPINA10, CLCN3P1, ARID2, AGO3, CLEC4E, ZNF674, FCAR, CTD-2311M21.2, GTF2IP7, RP11-453N18.1, FMO5, RP4-635E18.9, CPN2, KCNE1,
ATP6V0D2, HTN3, ST8SIA6, OR7D2, ZNF774, ETNK1, CYP1A2, SEC14L6, CATSPERB, APOL4, CABP4, SIGLEC11, RBM6, ZNF562, RP11-74M13.4, MRPL42, RP11-646I6.3, TPTEP1, TLK1, WHAMMP3, ZNF292, C5AR2, NHSL1, VNN3P, BAZ2B,
XRRA1, SLC34A2, TPRXL, EFCAB3, DCLRE1C, NANOG, ZNF518B, PCDHA4, ACOT11, TOB1, FAM76A, PRDM14, OPHN1, RP11-44F14.1, KCNK6, CCDC125, ATP8B3, KCNA7, MIER1, CYB5R5, PPP5D1P, ZNF969P, CTC-359D24.3, DNAJB7, G6PC1,
AEBP2, PTPN7, HNRNPH1, ERVW-1, ZNF471, C1orf167, KLHL28, TMPRSS4, RASEF, ABCA9, MYOM3, EXOC3L2, TIA1, PPIP5K2, NUP107, OPRM1, PSMB5, XAF1, MEIOC, MCOLN2, IGFL4, SPN, C4orf36, SYNE3, CFAP107,
TMEM41B, ASTN2, STMN1, NPFFR1, ZC3H12D, MTPAP, C6orf62, PAFAH1B2, RO60, ADNP, ORC4, PCMTD1, CATSPERG, ZNF670-ZNF695, RP11-526A4.1, FOXL2NB, SACK1F, GSG1, CHP1, NECTIN4, C2orf81, GABPB2, ZNF621, GSDMA, CATIP,
ARF6, FANCD2, RP11-490K7.4, LILRB4, KYNU, THOC2, SLC35F1, MAP1B, AF111168.1, MDS2, LRRC74B, CLEC4M, RP11-460G11.2, GLB1L3, ZNF773, ADGRF1, THRAP3, KLRK1, RP11-572P18.1, OTUD6A, RBBP4P1, LRRC25, FOXG1, UBA6, ZNF250,
LSM12, ADGRE2, MIDEAS, MDM4, FRG1HP, MORC4, TCF4, PAN3, CCDC122, HPSE, POGLUT1, PNLIPRP1, NPAP1, ALG11, PDS5B, FBXO48, RP11-515E23.1, ABCA17P, TNFSF14, TRPM7, TMEM212, PHIP, ASB4, POU2AF1, C2CD4A

Transcription factor: ZNF225 (zinc finger protein 225)
